Gene set: death, sudden, cardiac
Species: Homo sapiens
Database: Harmonizome dataset GAD Gene-Disease Associations
Set type: disease
Association: gene-disease associations curated from genetic association studies
Measurement: genetic association by data aggregation from genome-wide association and other genetic association studies

Genes (27):
- RSPH6A (radial spoke head 6 homolog A)
- CHL1 (cell adhesion molecule L1 like)
- CLSTN2 (calsyntenin 2)
- ESR1 (estrogen receptor 1)
- GALNT13 (polypeptide N-acetylgalactosaminyltransferase 13)
- AP1G2 (adaptor related protein complex 1 subunit gamma 2)
- PARP4 (poly(ADP-ribose) polymerase family member 4)
- CHRNB4 (cholinergic receptor nicotinic beta 4 subunit)
- ARL5B (ARF like GTPase 5B)
- ZNF385B (zinc finger protein 385B)
- TMEFF2 (transmembrane protein with EGF like and two follistatin like domains 2)
- TANC1 (tetratricopeptide repeat, ankyrin repeat and coiled-coil containing 1)
- ATF1 (activating transcription factor 1)
- KCTD1 (potassium channel tetramerization domain containing 1)
- ACYP2 (acylphosphatase 2)
- OCM2 (oncomodulin 2)
- LOC650157
- NOS1AP (nitric oxide synthase 1 adaptor protein)
- MARCHF8 (membrane associated ring-CH-type finger 8)
- DEGS2 (delta 4-desaturase, sphingolipid 2)
- BAZ2B (bromodomain adjacent to zinc finger domain 2B)
- SIN3A (SIN3 transcription regulator family member A)
- CDH4 (cadherin 4)
- RAP1GAP2 (RAP1 GTPase activating protein 2)
- GRIA1 (glutamate ionotropic receptor AMPA type subunit 1)
- PLCE1 (phospholipase C epsilon 1)
- MAML2 (mastermind like transcriptional coactivator 2)
